Organism: Mus musculus
Source: miEAA, miRWalk GO mature

microRNAs (15):
mmu-let-7b-5p, mmu-miR-122-5p, mmu-miR-146a-5p, mmu-miR-17-5p, mmu-miR-223-3p, mmu-miR-24-3p, mmu-miR-301b-3p, mmu-miR-324-3p, mmu-miR-340-5p, mmu-miR-34b-5p, mmu-miR-362-5p, mmu-miR-425-5p, mmu-miR-758-3p, mmu-miR-7b-5p, mmu-miR-9-5p

microRNA set: GO0012506 vesicle membrane
